Rubrobacter radiotolerans: curated Gene Ontology annotations
Source: UniProt-GOA
Evidence codes: EXP inferred from experiment

glucosylglycerate hydrolase activity (molecular function, GO:0102547)
- mgh (Mannosylglycerate hydrolase): enables, EXP PMID:23273275

mannosylglycerate hydrolase activity (molecular function, GO:0102546)
- mgh: enables, EXP PMID:23273275
